Organism: Rattus norvegicus
Source: Rat Genome Database disease ontology annotations
Evidence codes: ISO sequence orthology; ISS sequence or structural similarity

Genes annotated directly (4):
- Apoa1 (apolipoprotein A1): ISO from CTD PMID:18458655
- Apob (apolipoprotein B): ISO from CTD PMID:18458655
- Hlcs (holocarboxylase synthetase): ISO from ClinVar PMID:25741868
- Ttpa (alpha tocopherol transfer protein): ISO from OMIM; ISO from ClinVar PMID:10360777; ISO from CTD PMID:10896705; 1 more

Disease: familial isolated deficiency of vitamin E
A vitamin metabolic disorder characterized by progressive spino-cerebellar ataxia, loss of proprioception, areflexia, and marked deficiency in vitamin E that has material basis in homozygous or compound heterozygous mutation in the TTPA gene on chromosome 8q12.
Identifier: DOID:0090028
Synonyms: ataxia and retinitis pigmentosa with isolated vitamin E deficiency; ataxia with isolated vitamin E deficiency; ataxia with vitamin E deficiency; AVED; familial isolated vitamin E deficiency; Friedreich ataxia phenotype with selective vitamin E deficiency
Parent terms: is a vitamin metabolic disorder; is a autosomal recessive cerebellar ataxia; is a Vitamin E Deficiency
